lateral semicircular canal development
Rattus norvegicus, Gene Ontology annotations

The progession of the lateral semicircular canal from its initial formation to the mature structure.

Identifier: GO:0060875
Parent terms: is a semicircular canal development
Aspect: biological process
Evidence codes: ISO sequence orthology

Genes annotated directly (1):
- Gli3 (GLI family zinc finger 3): acts upstream of or within, ISO
